positive regulation of DNA-binding transcription factor activity (GO:0051091)
Mus musculus, miEAA, GO Annotations indirect mature

microRNAs (216):
mmu-miR-494-3p mmu-miR-200a-3p mmu-miR-101a-3p mmu-miR-106a-5p mmu-miR-142a-3p mmu-miR-200b-3p mmu-miR-27b-3p mmu-miR-466p-5p mmu-miR-3473a mmu-miR-26b-5p mmu-miR-2861 mmu-miR-466l-3p mmu-miR-421-5p mmu-miR-216a-5p mmu-miR-301b-3p mmu-miR-297a-5p mmu-miR-19b-3p mmu-miR-467f mmu-miR-543-3p mmu-miR-135a-5p mmu-miR-709 mmu-let-7i-5p mmu-miR-1946a mmu-miR-155-5p mmu-miR-184-3p
mmu-miR-324-3p mmu-miR-1198-5p mmu-miR-132-3p mmu-miR-181b-5p mmu-miR-182-5p mmu-miR-501-5p mmu-miR-696 mmu-miR-451a mmu-miR-15a-5p mmu-miR-136-5p mmu-let-7a-5p mmu-miR-590-3p mmu-miR-434-3p mmu-miR-503-5p mmu-miR-3065-5p mmu-miR-31-5p mmu-miR-223-3p mmu-miR-124-3p mmu-miR-344f-3p mmu-miR-467g mmu-miR-298-5p mmu-miR-340-5p mmu-miR-214-3p mmu-miR-381-3p mmu-miR-363-5p
mmu-miR-152-3p mmu-miR-33-5p mmu-miR-466f-3p mmu-miR-466a-5p mmu-miR-29c-3p mmu-miR-466i-5p mmu-miR-452-5p mmu-miR-690 mmu-miR-705 mmu-miR-466h-5p mmu-miR-466m-5p mmu-miR-7b-5p mmu-miR-687 mmu-miR-378b mmu-miR-146a-5p mmu-miR-499-5p mmu-miR-17-5p mmu-miR-34b-5p mmu-miR-125a-5p mmu-miR-5113 mmu-miR-1187 mmu-miR-335-3p mmu-miR-466d-5p mmu-miR-684 mmu-miR-384-3p
mmu-miR-141-3p mmu-miR-140-5p mmu-miR-669m-5p mmu-miR-105 mmu-miR-5101 mmu-miR-211-5p mmu-miR-22-3p mmu-miR-544-5p mmu-miR-669c-3p mmu-miR-149-5p mmu-miR-1948-3p mmu-miR-669m-3p mmu-miR-362-5p mmu-miR-1b-5p mmu-miR-222-3p mmu-miR-301a-3p mmu-miR-615-5p mmu-miR-1930-5p mmu-miR-124-5p mmu-miR-486a-5p mmu-miR-143-5p mmu-miR-365-3p mmu-miR-344-3p mmu-miR-107-3p mmu-miR-410-3p
mmu-miR-217-5p mmu-miR-103-3p mmu-miR-5133 mmu-miR-804 mmu-miR-342-5p mmu-miR-3102-3p mmu-miR-30a-5p mmu-miR-344c-3p mmu-miR-193b-3p mmu-miR-714 mmu-miR-3059-5p mmu-miR-296-3p mmu-miR-743b-3p mmu-miR-466g mmu-let-7d-5p mmu-miR-362-3p mmu-miR-150-5p mmu-miR-1264-3p mmu-miR-144-3p mmu-miR-466m-3p mmu-miR-693-3p mmu-miR-495-3p mmu-miR-344d-3p mmu-miR-466j mmu-miR-466n-3p
mmu-miR-3058-5p mmu-miR-10a-5p mmu-miR-23a-5p mmu-miR-568 mmu-miR-181d-5p mmu-miR-466i-3p mmu-miR-3572-3p mmu-miR-743a-3p mmu-miR-224-5p mmu-miR-221-3p mmu-miR-29b-3p mmu-miR-181c-5p mmu-miR-7042-3p mmu-miR-466f-5p mmu-miR-741-3p mmu-miR-3097-5p mmu-miR-30e-5p mmu-miR-466n-5p mmu-miR-199a-3p mmu-miR-758-3p mmu-miR-466o-3p mmu-miR-18a-5p mmu-miR-466p-3p mmu-miR-3098-3p mmu-miR-20a-5p
mmu-miR-16-5p mmu-miR-125b-5p mmu-miR-351-5p mmu-miR-680 mmu-miR-375-3p mmu-miR-369-3p mmu-miR-98-5p mmu-miR-882 mmu-miR-203-5p mmu-miR-329-3p mmu-miR-344e-3p mmu-miR-29a-3p mmu-miR-185-5p mmu-miR-1a-3p mmu-miR-511-3p mmu-miR-3089-5p mmu-miR-664-3p mmu-miR-183-5p mmu-miR-19a-3p mmu-miR-9-5p mmu-miR-339-5p mmu-miR-146a-3p mmu-miR-122-5p mmu-miR-1195 mmu-miR-425-5p
mmu-miR-181a-5p mmu-miR-10b-5p mmu-miR-410-5p mmu-miR-1906 mmu-let-7e-5p mmu-miR-203-3p mmu-miR-466b-3p mmu-miR-30d-5p mmu-miR-125b-1-3p mmu-miR-24-3p mmu-miR-377-3p mmu-miR-29b-1-5p mmu-miR-148a-3p mmu-miR-133a-3p mmu-miR-129-5p mmu-miR-26a-5p mmu-miR-665-3p mmu-miR-21a-5p mmu-miR-541-5p mmu-miR-205-5p mmu-miR-669e-5p mmu-miR-1897-5p mmu-miR-206-3p mmu-miR-466l-5p mmu-miR-466k
mmu-miR-669f-3p mmu-miR-30b-5p mmu-miR-342-3p mmu-miR-196a-5p mmu-miR-1904 mmu-miR-27a-3p mmu-miR-5130 mmu-let-7b-5p mmu-miR-210-3p mmu-miR-208a-5p mmu-miR-546 mmu-miR-374b-5p mmu-miR-706 mmu-miR-466e-5p mmu-miR-466c-3p mmu-miR-466q
